# primary cutaneous T-cell non-Hodgkin lymphoma

Organism: Mus musculus
Source: Alliance of Genome Resources disease annotations
Evidence codes: IEA electronic annotation

A peripheral T-cell lymphoma that has material basis in a mutation of T cells.

Associated genes (7):
- Ccl20 (C-C motif chemokine ligand 20): marker via orthology, IEA based on CCL20 (Hsa)
- Ccl26 (C-C motif chemokine ligand 26): marker via orthology, IEA based on CCL26 (Hsa)
- Ccr6 (C-C motif chemokine receptor 6): marker via orthology, IEA based on CCR6 (Hsa)
- Cdkn2a (cyclin dependent kinase inhibitor 2A): implicated via orthology, IEA based on CDKN2A (Hsa)
- Cdkn2b (cyclin dependent kinase inhibitor 2B): implicated via orthology, IEA based on CDKN2A (Hsa), CDKN2B (Hsa)
- Il18 (interleukin 18): marker via orthology, IEA based on IL18 (Hsa)
- Il4 (interleukin 4): marker via orthology, IEA based on IL4 (Hsa)

Further genes annotated to more specific terms (6):
- Clu (clusterin)
- H2-Ab1 (histocompatibility 2, class II antigen A, beta 1)
- Hif1a (hypoxia inducible factor 1, alpha subunit)
- Stat4 (signal transducer and activator of transcription 4)
- Sod2 (superoxide dismutase 2, mitochondrial)
- Havcr2 (hepatitis A virus cellular receptor 2)

Identifier: DOID:0060061
Synonyms: cutaneous T-cell lymphoma; cutaneous T-cell lymphomas; granulomatous slack skin
Parent terms: is a peripheral T-cell lymphoma
Child terms with annotated genes: subcutaneous panniculitis-like T-cell lymphoma (1); Sezary's disease (1); mycosis fungoides (4)
